TG(18:2(9Z,12Z)/20:4(5Z,8Z,11Z,14Z)/22:4(7Z,10Z,13Z,16Z))
Homo sapiens, Harmonizome dataset HMDB Metabolites of Enzymes

Link: http://www.hmdb.ca/metabolites/HMDB52687
Set type: metabolite
Association: protein-metabolite associations by manual literature curation
Measurement: association by literature curation

Genes (34):
APOA1 APOA4 APOA5 APOB APOC3 APOE CD36 CEL CES1 CETP CPT1A CPT1B CPT2 DGAT1 DGAT2 LIPA LIPC LIPE LIPF LIPG LPL MGLL MOGAT1 MOGAT2 MOGAT3
MTTP P4HB PLB1 PNLIP PNLIPRP1 PNLIPRP2 PNPLA3 PNPLA4 SLC27A1
